Organism: Homo sapiens
Source: Enrichr library COMPARTMENTS Curated 2025
Set type: proteins located in a subcellular compartment
Resource: https://compartments.jensenlab.org/Search

Genes (40):
- ALPK3 (alpha kinase 3)
- ARMS2 (age-related maculopathy susceptibility 2)
- ARR3 (arrestin 3)
- ASRGL1 (asparaginase and isoaspartyl peptidase 1)
- ATP1A3 (ATPase Na+/K+ transporting subunit alpha 3)
- ATP1A4 (ATPase Na+/K+ transporting subunit alpha 4)
- ATP1B2 (ATPase Na+/K+ transporting subunit beta 2)
- BSG (basigin (Ok blood group))
- CCDC66 (coiled-coil domain containing 66)
- CEP250 (centrosomal protein 250)
- CIB2 (calcium and integrin binding family member 2)
- DDI2 (DDI proteasomal shuttling factor 2)
- DRAM2 (DNA damage regulated autophagy modulator 2)
- FAM161A (FAM161 centrosomal protein A)
- GNAT1 (G protein subunit alpha transducin 1)
- GNAT2 (G protein subunit alpha transducin 2)
- GNAT3 (G protein subunit alpha transducin 3)
- GUCA1ANB-GUCA1A (GUCA1ANB-GUCA1A readthrough)
- GUCA1B (guanylate cyclase activator 1B)
- GUK1 (guanylate kinase 1)
- MAGI2 (membrane associated guanylate kinase, WW and PDZ domain containing 2)
- MAPRE2 (microtubule associated protein RP/EB family member 2)
- MYO3A (myosin IIIA)
- MYO3B (myosin IIIB)
- MYO7A (myosin VIIA)
- NANOS1 (nanos C2HC-type zinc finger 1)
- PCARE (photoreceptor cilium actin regulator)
- PPEF2 (protein phosphatase with EF-hand domain 2)
- RD3 (RD3 regulator of GUCY2D)
- RDH12 (retinol dehydrogenase 12)
- REEP6 (receptor accessory protein 6)
- RHOD (ras homolog family member D)
- RNF7 (ring finger protein 7)
- SHANK2 (SH3 and multiple ankyrin repeat domains 2)
- SLC24A4 (solute carrier family 24 member 4)
- STX3 (syntaxin 3)
- TULP1 (TUB like protein 1)
- USH1C (USH1 protein network component harmonin)
- USH1G (USH1 protein network component sans)
- USP45 (ubiquitin specific peptidase 45)

Gene list: PHOTORECEPTOR INNER SEGMENT
